Organism: Mus musculus
Source: CellMarker 2.0
Tissue: Inner Ear
Condition: normal

Marker genes (4):
- Fgf8 (fibroblast growth factor 8): experiment (PMID 33472062)
- Insm1 (insulinoma-associated 1): experiment (PMID 33472062)
- Slc17a8 (solute carrier family 17 (sodium-dependent inorganic phosphate cotransporter), member 8): experiment (PMID 33472062)
- Slc26a5 (solute carrier family 26, member 5): experiment (PMID 33472062)

Cell type: Outer hair cell, Inner Ear
Cell Ontology: CL:0000601
Papers: Greater epithelial ridge cells are the principal organoid-forming progenitors of the mouse cochlea. Cell reports 2021 (PMID 33472062)
